Thymus vulgaris: curated Gene Ontology annotations
Source: UniProt-GOA
Evidence codes: EXP inferred from experiment; IDA direct assay; IEP expression pattern; ISS sequence or structural similarity

response to UV-C (biological process, GO:0010225)
- TPS1 (Gamma-terpinene synthase 1): involved in, IEP PMID:28365519
- DXR (1-deoxy-D-xylulose 5-phosphate reductoisomerase): involved in, IEP PMID:28365519
- CYP71D180 (Cytochrome P450 71D180): involved in, IEP PMID:28365519

response to jasmonic acid (biological process, GO:0009753)
- TPS1: involved in, IEP PMID:28365519
- DXR: involved in, IEP PMID:28365519
- CYP71D180: involved in, IEP PMID:28365519

response to salicylic acid (biological process, GO:0009751)
- TPS1: involved in, IEP PMID:28365519
- DXR: involved in, IEP PMID:28365519
- CYP71D180: involved in, IEP PMID:28365519

1-deoxy-D-xylulose-5-phosphate reductoisomerase activity (molecular function, GO:0030604)
- DXR: enables, ISS

gamma-terpinene synthase activity (molecular function, GO:0102903)
- TPS1: enables, IDA PMID:26750479

protein homodimerization activity (molecular function, GO:0042803)
- TPS3 (Putative terpene synthase 3, chloroplastic): enables, ISS
- TPS1: enables, IDA PMID:26750479
- TPS2 (Putative terpene synthase 2, chloroplastic): enables, ISS
- TPS7 ((E)-sabinene hydrate synthase, chloroplastic): enables, ISS
- TPS6 (Sabinene hydrate synthase, chloroplastic): enables, ISS

sabinene-hydrate synthase activity (molecular function, GO:0050469)
- TPS7: enables, EXP PMID:23246843
- TPS6: enables, EXP PMID:23246843
